GO term: vacuole fusion, non-autophagic
Species: Macaca mulatta
Database: Gene Ontology annotations
Description: The fusion of two vacuole membranes to form a single vacuole.
Identifier: GO:0042144
Synonyms: homotypic vacuole fusion; homotypic vacuole fusion (non-autophagic); homotypic vacuole fusion, non-autophagic; vacuole fusion (non-autophagic)
Parent terms: is a vacuole fusion
Aspect: biological process
Evidence codes: IBA biological aspect of ancestor; IEA electronic annotation

Genes annotated directly (2):
- VPS16 (VPS16 core subunit of CORVET and HOPS complexes): involved in, IEA; IBA
- YKT6 (YKT6 v-SNARE homolog): involved in, IBA
